skeletal muscle organ development (GO:0060538)
Homo sapiens, miEAA, GO Annotations indirect mature

microRNAs (81):
- hsa-miR-4776-3p
- hsa-miR-140-5p
- hsa-miR-6807-3p
- hsa-miR-132-3p
- hsa-miR-4699-3p
- hsa-miR-337-3p
- hsa-miR-545-3p
- hsa-miR-548c-3p
- hsa-miR-19a-3p
- hsa-miR-125a-3p
- hsa-miR-18a-5p
- hsa-miR-548x-5p
- hsa-miR-4276
- hsa-miR-3185
- hsa-miR-4762-3p
- hsa-miR-6077
- hsa-miR-3662
- hsa-miR-548aj-5p
- hsa-miR-379-3p
- hsa-miR-411-3p
- hsa-miR-148a-3p
- hsa-miR-153-3p
- hsa-miR-548f-5p
- hsa-miR-34a-5p
- hsa-miR-6890-3p
- hsa-miR-3934-5p
- hsa-miR-125b-5p
- hsa-miR-301b-3p
- hsa-miR-192-3p
- hsa-miR-4704-3p
- hsa-miR-92a-3p
- hsa-miR-7702
- hsa-miR-4463
- hsa-miR-448
- hsa-miR-152-3p
- hsa-miR-6831-5p
- hsa-miR-656-5p
- hsa-miR-520g-3p
- hsa-miR-7-5p
- hsa-miR-130b-3p
- hsa-miR-212-3p
- hsa-miR-301a-3p
- hsa-miR-6504-3p
- hsa-miR-4761-5p
- hsa-miR-520h
- hsa-miR-32-5p
- hsa-miR-513b-5p
- hsa-miR-30a-5p
- hsa-miR-548aw
- hsa-miR-548g-5p
- hsa-miR-4694-3p
- hsa-miR-19b-3p
- hsa-miR-2681-5p
- hsa-miR-4295
- hsa-miR-4480
- hsa-miR-194-5p
- hsa-miR-3192-3p
- hsa-miR-764
- hsa-miR-20a-3p
- hsa-miR-217-5p
- hsa-miR-92b-3p
- hsa-miR-4795-5p
- hsa-miR-3927-3p
- hsa-miR-3666
- hsa-miR-944
- hsa-miR-3973
- hsa-miR-454-3p
- hsa-miR-4650-3p
- hsa-miR-4499
- hsa-miR-124-3p
- hsa-miR-3646
- hsa-miR-130a-3p
- hsa-miR-151a-3p
- hsa-miR-202-5p
- hsa-miR-1298-5p
- hsa-miR-561-3p
- hsa-miR-148b-3p
- hsa-miR-4773
- hsa-miR-149-5p
- hsa-miR-1468-3p
- hsa-miR-1264
